TAK1/MAP3K7
Homo sapiens, PTMsigDB

Category: kinase substrate sites curated by PhosphoSitePlus

Substrates and sites (28):
- ATAT1 (alpha tubulin acetyltransferase 1): S237
- CDC25C (cell division cycle 25C): S216
- E2F1 (E2F transcription factor 1): S337
- EEF1A1 (eukaryotic translation elongation factor 1 alpha 1): T261
- EIF4B (eukaryotic translation initiation factor 4B): S230
- FLNA (filamin A): T1286
- GAPVD1 (GTPase activating protein and VPS9 domains 1): T1013; S1012
- HDAC4 (histone deacetylase 4): S246
- HDAC5 (histone deacetylase 5): S259
- HDAC7 (histone deacetylase 7): S155
- HIPK2 (homeodomain interacting protein kinase 2): Y361
- HNRNPA2B1 (heterogeneous nuclear ribonucleoprotein A2/B1): T176
- HSP90B1 (heat shock protein 90 beta family member 1): S674; T669; T675
- IKBKB (inhibitor of nuclear factor kappa B kinase subunit beta): S177; S181
- KSR1 (kinase suppressor of ras 1): S406
- LDHA (lactate dehydrogenase A): T3
- MAP3K7 (mitogen-activated protein kinase kinase kinase 7): T184; S192; T187; T178
- PKP2 (plakophilin 2): S82
- POLD2 (DNA polymerase delta 2, accessory subunit): T33
- PRKAA2 (protein kinase AMP-activated catalytic subunit alpha 2): T172
- PTPN3 (protein tyrosine phosphatase non-receptor type 3): S359
- RAB1A (RAB1A, member RAS oncogene family): T75
- RAB8A (RAB8A, member RAS oncogene family): T72
- RBMX (RNA binding motif protein X-linked): T216
- TAB1 (TGF-beta activated kinase 1 (MAP3K7) binding protein 1): S452; S456; S457; S453
- TIPE2 (TNF alpha induced protein 8 like 2): S3
- TUBA1B (tubulin alpha 1b): T334
- TUBB (tubulin beta class I): T166
